PE(20:4(5Z,8Z,11Z,14Z)/18:3(9Z,12Z,15Z))
Homo sapiens, Harmonizome dataset HMDB Metabolites of Enzymes

Link: http://www.hmdb.ca/metabolites/HMDB09392
Set type: metabolite
Association: protein-metabolite associations by manual literature curation
Measurement: association by literature curation

Genes (42):
- PLA2G12B (phospholipase A2 group XIIB)
- ATP11B (ATPase phospholipid transporting 11B (putative))
- ATP10A (ATPase phospholipid transporting 10A (putative))
- ATP8B2 (ATPase phospholipid transporting 8B2)
- PLSCR5 (phospholipid scramblase family member 5)
- PLSCR3 (phospholipid scramblase 3)
- PISD (phosphatidylserine decarboxylase)
- ABHD4 (abhydrolase domain containing 4, N-acyl phospholipase B)
- SELENOI (selenoprotein I)
- PLA2G4A (phospholipase A2 group IVA)
- ATP9A (ATPase phospholipid transporting 9A)
- ATP8B4 (ATPase phospholipid transporting 8B4 (putative))
- CEPT1 (choline/ethanolamine phosphotransferase 1)
- ATP10B (ATPase phospholipid transporting 10B (putative))
- PLA2G3 (phospholipase A2 group III)
- NAPEPLD (N-acyl phosphatidylethanolamine phospholipase D)
- ATP10D (ATPase phospholipid transporting 10D (putative))
- PEBP1 (phosphatidylethanolamine binding protein 1)
- ATP11A (ATPase phospholipid transporting 11A)
- PLSCR2 (phospholipid scramblase 2)
- ATP8A2 (ATPase phospholipid transporting 8A2)
- ATP11C (ATPase phospholipid transporting 11C (ATP11C blood group))
- ATP8A1 (ATPase phospholipid transporting 8A1)
- PLA2G2F (phospholipase A2 group IIF)
- PLD2 (phospholipase D2)
- PEBP4 (phosphatidylethanolamine binding protein 4)
- PLA2G10 (phospholipase A2 group X)
- PLA2G2D (phospholipase A2 group IID)
- PLTP (phospholipid transfer protein)
- PLA2G5 (phospholipase A2 group V)
- PLD3 (phospholipase D family member 3)
- PLA2G4B (phospholipase A2 group IVB)
- PLA2G1B (phospholipase A2 group IB)
- ATP8B3 (ATPase phospholipid transporting 8B3)
- PLSCR1 (phospholipid scramblase 1)
- PLD4 (phospholipase D family member 4)
- PEMT (phosphatidylethanolamine N-methyltransferase)
- PLD1 (phospholipase D1)
- ATP8B1 (ATPase phospholipid transporting 8B1)
- PLSCR4 (phospholipid scramblase 4)
- PLA2G2E (phospholipase A2 group IIE)
- PLA2G6 (phospholipase A2 group VI)
